Torticollis
Homo sapiens, Harmonizome dataset CTD Gene-Disease Associations

Link: http://ctdbase.org/detail.go?type=disease&acc=MESH:D014103
Set type: disease
Association: gene-disease associations by manual literature curation
Measurement: association by literature curation

Genes (24):
DRD5, DRD2, SLC22A2, DRD1, PRL, GAD1, GAD2, BDNF, HMGCS1, HTR2C, FOS, EGR1, KCNH2, TH, PENK, SNAP25, HTR2A, GRIA2, SLC6A3, HOMER1, MAPK8, SOD1, DRD3, FOSB
